Organism: Homo sapiens
Source: Human Phenotype Ontology gene annotations (part 1 of 2)

Genes with this phenotype in their diseases (539):
- TWIST2: Focal facial dermal dysplasia type III (ORPHA:1807, frequent); Barber-Say syndrome (ORPHA:1231, very frequent)
- SUPT16H: neurodevelopmental disorder with dysmorphic facies and thin corpus callosum (OMIM:619480, 2/5); 14q11.2 microduplication syndrome (ORPHA:261229, occasional)
- RAC3: neurodevelopmental disorder with structural brain anomalies and dysmorphic facies (OMIM:618577, 1/1)
- SHOX: Léri-Weill dyschondrosteosis (ORPHA:240, very frequent)
- TNPO2: intellectual developmental disorder with hypotonia, impaired speech, and dysmorphic facies (OMIM:619556)
- ACTB: ACTB-associated syndromic thrombocytopenia (OMIM:620475, 3/7); Baraitser-Winter syndrome 1 (OMIM:243310); Baraitser-Winter cerebrofrontofacial syndrome (ORPHA:2995, very frequent)
- SCO2: cardioencephalomyopathy, fatal infantile, due to cytochrome c oxidase deficiency 1 (OMIM:604377, 1/1)
- FLVCR1: neurodevelopmental disorder with microcephaly, absent speech, and hypotonia (OMIM:621060, 1/1)
- RTTN: Microcephalic cortical malformations-short stature due to RTTN deficiency (ORPHA:468631, occasional)
- DMRT2: spondylocostal dysostosis 7 (OMIM:621523, 1/1)
- CDC42: Takenouchi-Kosaki syndrome (OMIM:616737); Takenouchi-Kosaki syndrome (ORPHA:487796, occasional)
- BRF1: Cerebellar-facial-dental syndrome (ORPHA:444072, occasional)
- SKIC2: Trichohepatoenteric syndrome (ORPHA:84064, frequent); trichohepatoenteric syndrome 2 (OMIM:614602, 1/1)
- MID1: X-linked Opitz G/BBB syndrome (OMIM:300000, 3/7); Opitz GBBB syndrome (ORPHA:2745, very frequent)
- GON4L: Li-Takada-Miyake syndrome (OMIM:621212, 2/3)
- GPRASP2: X-linked external auditory canal atresia-dilated internal auditory canal-facial dysmorphism syndrome (OMIM:301018, 3/4)
- SVBP: neurodevelopmental disorder with ataxia, hypotonia, and microcephaly (OMIM:618569, 1/8)
- SETD5: intellectual disability-facial dysmorphism syndrome due to SETD5 haploinsufficiency (OMIM:615761, 2/2)
- NCF1: Williams syndrome (ORPHA:904, very frequent)
- SPECC1L: SPECC1L-related hypertelorism syndrome (ORPHA:1519, frequent); Teebi hypertelorism syndrome 1 (OMIM:145420)
- MYRF (myelin regulatory factor): cardiac-urogenital syndrome (OMIM:618280, 1/2)
- TBX1: 22q11.2 deletion syndrome (ORPHA:567, very frequent)
- HIRA: 22q11.2 deletion syndrome (ORPHA:567, very frequent)
- ARID1B: 6q25.2q25.3 microdeletion syndrome (ORPHA:251056, frequent)
- VPS33A: mucopolysaccharidosis-plus syndrome (OMIM:617303, 1/2)
- FLI1: Jacobsen syndrome (ORPHA:2308, occasional)
- NEXMIF (neurite extension and migration factor): Epilepsy with myoclonic-atonic seizures (ORPHA:1942, very rare)
- DRG1: Tan-Almurshedi syndrome (OMIM:620641, 4/4)
- FBXL3: intellectual disability, short stature, facial anomalies, and joint dislocations (OMIM:606220, 2/8)
- PIK3CD: Roifman-Chitayat Syndrome (OMIM:613328); Combined immunodeficiency with facio-oculo-skeletal anomalies (ORPHA:221139, frequent)
- CAMSAP1: cortical dysplasia, complex, with other brain malformations 12 (OMIM:620316, 7/7)
- DHCR7: Smith-Lemli-Opitz syndrome (ORPHA:818, very frequent); Smith-Lemli-Opitz syndrome (OMIM:270400)
- RFX7: intellectual developmental disorder, autosomal dominant 71, with behavioral abnormalities (OMIM:620330, 1/14)
- UBE4B: 1p36 deletion syndrome (ORPHA:1606, very frequent)
- SOX6: Tolchin-Le Caignec syndrome (OMIM:618971, 1/19)
- SON: ZTTK syndrome (OMIM:617140); ZTTK syndrome (ORPHA:500150, occasional)
- KMT2A: Wiedemann-Steiner syndrome (ORPHA:319182, frequent); Wiedemann-Steiner syndrome (OMIM:605130, 9/11)
- NFASC: neurodevelopmental disorder with central and peripheral motor dysfunction (OMIM:618356, 1/1)
- WNT7A: phocomelia, Schinzel type (OMIM:276820)
- HNRNPR: neurodevelopmental disorder with dysmorphic facies and skeletal and brain abnormalities (OMIM:620073, 1/4)
- SNAP29: CEDNIK syndrome (OMIM:609528, 7/7)
- MYT1L: intellectual developmental disorder, autosomal dominant 39 (OMIM:616521, 1/1)
- MEG3: Kagami-Ogata syndrome due to paternal uniparental disomy of chromosome 14 (ORPHA:96334, occasional)
- UMPS: Hereditary orotic aciduria (ORPHA:30, frequent)
- KPTN: Macrocephaly-developmental delay syndrome (ORPHA:397612, occasional)
- FLNB: Boomerang dysplasia (OMIM:112310)
- NALCN: congenital contractures of the limbs and face, hypotonia, and developmental delay (OMIM:616266, 14/14); Freeman-Sheldon syndrome (ORPHA:2053, very frequent); Congenital limbs-face contractures-hypotonia-developmental delay syndrome (ORPHA:562528, frequent); 1 more
- MGP (matrix Gla protein): Keutel syndrome (OMIM:245150, 15/15)
- PEX19: Neonatal adrenoleukodystrophy (ORPHA:44, very frequent); peroxisome biogenesis disorder 12A (Zellweger) (OMIM:614886, 1/1); Zellweger syndrome (ORPHA:912, very frequent)
- RSRC1 (arginine and serine rich coiled-coil 1): intellectual developmental disorder, autosomal recessive 70 (OMIM:618402, 5/5)
- KCNJ8: Cantú syndrome (ORPHA:1517, frequent)
- TOE1: Pontocerebellar hypoplasia type 7 (ORPHA:284339, frequent); pontocerebellar hypoplasia type 7 (OMIM:614969, 2/13)
- UFD1: 22q11.2 deletion syndrome (ORPHA:567, very frequent)
- PRKG2: acromesomelic dysplasia 4 (OMIM:619636, 2/3)
- RPL8 (ribosomal protein L8): Diamond-Blackfan anemia (ORPHA:124, very rare)
- COG5: COG5-CDG (ORPHA:263487, occasional)
- TMCO1: craniofacial dysmorphism, skeletal anomalies, and impaired intellectual development 1 (OMIM:213980, 11/11)
- PSMD12: 17q24.2 microdeletion syndrome (ORPHA:529962, frequent); Stankiewicz-Isidor syndrome (OMIM:617516, 1/1)
- CILK1: Cranioectodermal dysplasia 6 (OMIM:621337, 5/5); endocrine-cerebro-osteodysplasia syndrome (OMIM:612651)
- SET: intellectual developmental disorder, autosomal dominant 58 (OMIM:618106, 1/5)
- STX1A (syntaxin 1A): Williams syndrome (ORPHA:904, very frequent)
- ZMIZ1: neurodevelopmental disorder with dysmorphic facies and distal skeletal anomalies (OMIM:618659)
- NSUN2: intellectual developmental disorder, autosomal recessive 5 (OMIM:611091, occasional)
- PIGO: Hyperphosphatasia-intellectual disability syndrome (ORPHA:247262, frequent); hyperphosphatasia with impaired intellectual development syndrome 2 (OMIM:614749, 3/3)
- MAPK1: Noonan syndrome 13 (OMIM:619087, 2/7)
- LZTR1: Noonan syndrome 2 (OMIM:605275, 2/20)
- RPL11: Diamond-Blackfan anemia (ORPHA:124, very rare)
- MAF: Ayme-Gripp syndrome (OMIM:601088)
- PGAP2: Hyperphosphatasia-intellectual disability syndrome (ORPHA:247262, frequent); hyperphosphatasia with impaired intellectual development syndrome 3 (OMIM:614207, 2/2)
- HYAL2: Muggenthaler-Chowdhury-Chioza syndrome (OMIM:621063, 12/12)
- ELN: Williams syndrome (ORPHA:904, very frequent)
- RAB18: Micro syndrome (ORPHA:2510, very frequent)
- COX7B (cytochrome c oxidase subunit 7B): Microphthalmia with linear skin defects syndrome (ORPHA:2556, frequent)
- AHDC1: AHDC1-related intellectual disability - obstructive sleep apnea - mild dysmorphism syndrome (OMIM:615829, 1/12)
- RUNX2 (RUNX family transcription factor 2): cleidocranial dysplasia 1 (OMIM:119600, 1/3)
- PIGN: Fryns syndrome (ORPHA:2059, very frequent)
- XPO1: 2p15p16.1 microdeletion syndrome (ORPHA:261349, very frequent)
- FOXL2: blepharophimosis, ptosis, and epicanthus inversus syndrome (OMIM:110100); Blepharophimosis-ptosis-epicanthus inversus syndrome plus (ORPHA:572333, frequent)
- LGI1 (leucine rich glioma inactivated 1): developmental and epileptic encephalopathy 121 (OMIM:621475, 1/6)
- PDGFRB: skeletal overgrowth-craniofacial dysmorphism-hyperelastic skin-white matter lesions syndrome (OMIM:616592, 2/2)
- ERCC1: COFS syndrome (ORPHA:1466, very frequent)
- TNNT3: Sheldon-Hall syndrome (ORPHA:1147, frequent)
- GPC3: Simpson-Golabi-Behmel syndrome (ORPHA:373, frequent); Simpson-Golabi-Behmel syndrome type 1 (OMIM:312870, 1/1)
- RIN2: RIN2 syndrome (OMIM:613075, 1/1)
- RREB1: 22q11.2 deletion syndrome (ORPHA:567, very frequent)
- RPL31 (ribosomal protein L31): Diamond-Blackfan anemia (ORPHA:124, very rare)
- ZSWIM6: acromelic frontonasal dysostosis (OMIM:603671, 4/4)
- WDR19 (WD repeat domain 19): asphyxiating thoracic dystrophy 5 (OMIM:614376, 1/1)
- AP2M1: Epilepsy with myoclonic-atonic seizures (ORPHA:1942, very rare)
- PPP1R21: neurodevelopmental disorder with hypotonia, facial dysmorphism, and brain abnormalities (OMIM:619383, 2/3)
- CTNND2: Monosomy 5p syndrome (ORPHA:281, very frequent)
- PIGT: Intellectual disability-seizures-hypophosphatasia-ophthalmic-skeletal anomalies syndrome (ORPHA:369837, frequent)
- IFT122: cranioectodermal dysplasia 1 (OMIM:218330, 2/2)
- GATAD2B: severe intellectual disability-poor language-strabismus-grimacing face-long fingers syndrome (OMIM:615074)
- MED16: Guillouet-Gordon syndrome (OMIM:621220, 1/21)
- PRDM16: 1p36 deletion syndrome (ORPHA:1606, very frequent)
- STT3A: congenital disorder of glycosylation, type Iw, autosomal dominant (OMIM:619714, 6/16)
- PRMT7: short stature-brachydactyly-obesity-global developmental delay syndrome (OMIM:617157, 1/6)
- EXOC2: neurodevelopmental disorder with dysmorphic facies and cerebellar hypoplasia (OMIM:619306, 1/3)
- LRRC7: autosomal dominant intellectual developmental disorder 77 (OMIM:621415, 1/1)
- NRAS: Noonan syndrome 6 (OMIM:613224)
- SLC2A1: Epilepsy with myoclonic-atonic seizures (ORPHA:1942, very rare)
- PEX10 (peroxisomal biogenesis factor 10): peroxisome biogenesis disorder 6A (Zellweger) (OMIM:614870, 1/1); Neonatal adrenoleukodystrophy (ORPHA:44, very frequent); Zellweger syndrome (ORPHA:912, very frequent)
- BCL11A: 2p15p16.1 microdeletion syndrome (ORPHA:261349, very frequent)
- MAP3K7: Frontometaphyseal dysplasia (ORPHA:1826, very frequent); frontometaphyseal dysplasia 2 (OMIM:617137, 18/18); cardiospondylocarpofacial syndrome (OMIM:157800, 1/1)
- AP3B1 (adaptor related protein complex 3 subunit beta 1): Hermansky-Pudlak syndrome 2 (OMIM:608233, 2/2)
- CHD2: Epilepsy with myoclonic-atonic seizures (ORPHA:1942, very rare)
- PKDCC: rhizomelic limb shortening with dysmorphic features (OMIM:618821, 1/2)
- RAF1 (Raf-1 proto-oncogene, serine/threonine kinase): Noonan syndrome with multiple lentigines (ORPHA:500, frequent)
- GTF2IRD2: Williams syndrome (ORPHA:904, very frequent)
- NBN: Nijmegen breakage syndrome (OMIM:251260, 1/1)
- RNU2-2: developmental and epileptic encephalopathy 119 (OMIM:621304, 6/6)
- FZD2: Autosomal dominant Robinow syndrome (ORPHA:3107, very frequent); autosomal dominant omodysplasia (OMIM:164745, 1/2)
- TRIO: intellectual developmental disorder, autosomal dominant 44, with microcephaly (OMIM:617061, 1/14)
- SEPHS1: Ververi-Brady syndrome 2 (OMIM:621325, 1/5)
- SHANK3 (SH3 and multiple ankyrin repeat domains 3): Phelan-McDermid syndrome (OMIM:606232, 10/42)
- TNNI2: distal arthrogryposis type 2B1 (OMIM:601680); Sheldon-Hall syndrome (ORPHA:1147, frequent)
- MED13: intellectual developmental disorder 61 (OMIM:618009)
- VDR: vitamin D-dependent rickets, type 2A (OMIM:277440, 1/1)
- JKAMP: neurodevelopmental disorder with seizures and impaired intellectual and language development (OMIM:621533, 1/1)
- HBA1: Alpha-thalassemia-intellectual disability syndrome linked to chromosome 16 (ORPHA:98791, frequent)
- RPS19: Diamond-Blackfan anemia (ORPHA:124, very rare)
- MED13L: Developmental delay-facial dysmorphism syndrome due to MED13L deficiency (ORPHA:369891, frequent)
- EP300: Rubinstein-Taybi syndrome due to CREBBP mutations (OMIM:180849, 11/11)
- GATA4: 8p23.1 microdeletion syndrome (ORPHA:251071, frequent)
- GRIP1: Fraser syndrome (ORPHA:2052, occasional)
- ESAM (endothelial cell adhesion molecule): neurodevelopmental disorder with intracranial hemorrhage, seizures, and spasticity (OMIM:620371, 3/3)
- FREM2: Fraser syndrome (ORPHA:2052, occasional)
- WHCR: Wolf-Hirschhorn syndrome (OMIM:194190, frequent)
- TBX6: Autosomal dominant spondylocostal dysostosis (ORPHA:1797, frequent)
- STRA6: microphthalmia, syndromic 9 (OMIM:601186, 2/3)
- TPR: intellectual developmental disorder, autosomal recessive 79 (OMIM:620393, 1/2)
- NOTCH2: Hajdu-Cheney syndrome (ORPHA:955, occasional)
- CKAP2L: Filippi syndrome (OMIM:272440); Filippi syndrome (ORPHA:3255, very frequent)
- MAN1B1: MAN1B1-CDG (ORPHA:397941, occasional); Rafiq syndrome (OMIM:614202, 12/19)
- SLC35C1: Leukocyte adhesion deficiency type II (ORPHA:99843, occasional)
- CTCF: CTCF-related neurodevelopmental disorder (OMIM:615502, 3/46)
- NAA10: Ogden syndrome (OMIM:300855)
- FRAS1: Fraser syndrome (ORPHA:2052, occasional); Fraser syndrome 1 (OMIM:219000)
- ADAMTS3: Hennekam syndrome (ORPHA:2136, very frequent)
- NELFA: Wolf-Hirschhorn syndrome (ORPHA:280, very frequent)
- SNX14: Intellectual disability-coarse face-macrocephaly-cerebellar hypotrophy syndrome (ORPHA:397709, occasional)
- JARID2: developmental delay with variable intellectual disability and dysmorphic facies (OMIM:620098, 1/16)
- LIG4: LIG4 syndrome (ORPHA:99812, frequent); DNA ligase IV deficiency (OMIM:606593, 1/1)
- SMARCAL1 (SNF2 related chromatin remodeling annealing helicase 1): Schimke immuno-osseous dysplasia (OMIM:242900, 2/2)
- ACTG1: Baraitser-Winter cerebrofrontofacial syndrome (ORPHA:2995, very frequent)
- NOG (noggin): multiple synostoses syndrome 1 (OMIM:186500, 3/5)
- RPS28: Diamond-Blackfan anemia (ORPHA:124, very rare)
- DLK1: Kagami-Ogata syndrome due to paternal uniparental disomy of chromosome 14 (ORPHA:96334, occasional)
- PEX11B: Neonatal adrenoleukodystrophy (ORPHA:44, very frequent); Zellweger syndrome (ORPHA:912, very frequent)
- JMJD1C: 22q11.2 deletion syndrome (ORPHA:567, very frequent)
- CDK13: congenital heart defects, dysmorphic facial features, and intellectual developmental disorder (OMIM:617360, 2/7)
- ERI1: Hoxha-Aliu syndrome (OMIM:620662, 1/1)
- SKI: 1p36 deletion syndrome (ORPHA:1606, very frequent)
- RPS10: Diamond-Blackfan anemia (ORPHA:124, very rare)
- KIF14 (kinesin family member 14): lethal fetal cerebrorenogenitourinary agenesis/hypoplasia syndrome (OMIM:616258, 1/2)
- HYOU1: granulocytopenia with immunoglobulin abnormality (OMIM:233600, 1/1)
- NDUFB11: Microphthalmia with linear skin defects syndrome (ORPHA:2556, frequent)
- SIN3A: chromosome 15q24 deletion syndrome (OMIM:613406, 1/1)
- FBXO11: intellectual developmental disorder with dysmorphic facies and behavioral abnormalities (OMIM:618089, 1/20)
- AP4B1: hereditary spastic paraplegia 47 (OMIM:614066, occasional)
- RPS29: Diamond-Blackfan anemia (ORPHA:124, very rare)
- B4GALT7: Ehlers-Danlos syndrome, spondylodysplastic type, 1 (OMIM:130070); B4GALT7-related spondylodysplastic Ehlers-Danlos syndrome (ORPHA:75496, frequent)
- COL27A1: Steel syndrome (OMIM:615155)
- KIT: Piebaldism (ORPHA:2884, occasional)
- PUF60 (poly(U) binding splicing factor 60): Intellectual disability-cardiac anomalies-short stature-joint laxity syndrome (ORPHA:508498, frequent); 8q24.3 microdeletion syndrome (ORPHA:508488, frequent); 8q24.3 microdeletion syndrome (OMIM:615583, 4/6)
- RAB3GAP1: Warburg micro syndrome 1 (OMIM:600118, 1/7); Micro syndrome (ORPHA:2510, very frequent)
- SP7: Craniodiaphyseal dysplasia (ORPHA:1513, very frequent)
- INTS1: neurodevelopmental disorder with cataracts, poor growth, and dysmorphic facies (OMIM:618571, 4/5)
- PDPN: 1p36 deletion syndrome (ORPHA:1606, very frequent)
- PARS2 (prolyl-tRNA synthetase 2, mitochondrial): developmental and epileptic encephalopathy, 75 (OMIM:618437)
- OTUD6B: intellectual developmental disorder with dysmorphic facies, seizures, and distal limb anomalies (OMIM:617452)
- PACS2: developmental and epileptic encephalopathy, 66 (OMIM:618067, 10/13)
- CTSD: neuronal ceroid lipofuscinosis 10 (OMIM:610127, 1/4)
- CDK10: Al Kaissi syndrome (OMIM:617694, 3/9)
- IDUA: Hurler syndrome (OMIM:607014, 1/1); Hurler syndrome (ORPHA:93473, very frequent)
- KCNMA1: Liang-Wang syndrome (OMIM:618729, 4/5)
- RNU4-2: neurodevelopmental disorder with hypotonia, brain anomalies, distinctive facies, and absent language (OMIM:620851, 1/50)
- RPS26: Diamond-Blackfan anemia (ORPHA:124, very rare)
- PRKDC: severe combined immunodeficiency due to DNA-PKcs deficiency (OMIM:615966, occasional)
- GNPNAT1: rhizomelic dysplasia, Ain-Naz type (OMIM:619598, 1/6)
- TWIST1: Sweeney-Cox syndrome (OMIM:617746, 1/2)
- ADNP: ADNP-related multiple congenital anomalies - intellectual disability - autism spectrum disorder (OMIM:615873, 34/76)
- NUP88 (nucleoporin 88): fetal akinesia deformation sequence 4 (OMIM:618393, 4/4)
- RPS7: Diamond-Blackfan anemia (ORPHA:124, very rare); Diamond-Blackfan anemia 8 (OMIM:612563)
- TBC1D24: DOORS syndrome (ORPHA:79500, very frequent); DOORS syndrome (OMIM:220500, 18/19)
- RMRP: Cartilage-hair hypoplasia (ORPHA:175, occasional)
- RBL2: Brunet-Wagner neurodevelopmental syndrome (OMIM:619690, 2/2)
- NDE1: Lissencephaly syndrome, Norman-Roberts type (ORPHA:89844, frequent); lissencephaly 4 (OMIM:614019, 4/4)
- TUBGCP4: Autosomal recessive chorioretinopathy-microcephaly syndrome (ORPHA:2518, frequent)
- PEX2: Neonatal adrenoleukodystrophy (ORPHA:44, very frequent); Zellweger syndrome (ORPHA:912, very frequent)
- KCNJ5: Andersen-Tawil syndrome (ORPHA:37553, occasional)
- STAT3: Autosomal dominant hyper-IgE syndrome due to STAT3 deficiency (ORPHA:2314, frequent)
- SPTBN1: developmental delay, impaired speech, and behavioral abnormalities (OMIM:619475, 4/29)
- PITX2 (paired like homeodomain 2): Axenfeld-Rieger syndrome (ORPHA:782, occasional); Axenfeld-Rieger syndrome type 1 (OMIM:180500)
- BPTF: 17q24.2 microdeletion syndrome (ORPHA:529962, frequent)
- SMG9: NEURODEVELOPMENTAL DISORDER WITH INTENTION TREMOR, PYRAMIDAL SIGNS, DYSPRAXIA, AND OCULAR ANOMALIES (OMIM:619995, 1/5); heart and brain malformation syndrome (OMIM:616920, 1/2)
- TRRAP: developmental delay with or without dysmorphic facies and autism (OMIM:618454)
- ALX4: frontonasal dysplasia with alopecia and genital anomaly (OMIM:613451, 2/2)
- TMEM53: craniotubular dysplasia, Ikegawa type (OMIM:619727, 1/5)
- LMNB1: microcephaly 26, primary, autosomal dominant (OMIM:619179, 1/6)
- POLR1B: Treacher-Collins syndrome (ORPHA:861, frequent)
- PDHA1: pyruvate dehydrogenase E1-alpha deficiency (OMIM:312170)
- SH3PXD2B: Frank-Ter Haar syndrome (ORPHA:137834, very frequent)
- BRAF: Noonan syndrome with multiple lentigines (ORPHA:500, frequent)
- SCN4A: congenital myopathy 22A, classic (OMIM:620351, 1/5); congenital myopathy 22B (OMIM:620369, 1/10)
- PEX26: Neonatal adrenoleukodystrophy (ORPHA:44, very frequent); Zellweger syndrome (ORPHA:912, very frequent)
- ALX3: frontorhiny (OMIM:136760, 20/20)
- MKS1: Joubert syndrome 28 (OMIM:617121, 1/2)
- TBC1D7: Isolated megalencephaly (ORPHA:2477, very frequent)
- TENT5A: osteogenesis imperfecta, type 18 (OMIM:617952)
- DHRS3: craniosynostosis-scoliosis syndrome (OMIM:621499, 2/9)
- RPL35: Diamond-Blackfan anemia (ORPHA:124, very rare)
- SCN1A: Epilepsy with myoclonic-atonic seizures (ORPHA:1942, very rare)
- GP1BB: 22q11.2 deletion syndrome (ORPHA:567, very frequent)
- ADAMTSL2 (ADAMTS like 2): geleophysic dysplasia 1 (OMIM:231050, 14/15)
- CPLX1 (complexin 1): Wolf-Hirschhorn syndrome (ORPHA:280, very frequent); Wolf-Hirschhorn syndrome (OMIM:194190, frequent)
- SCNM1: orofaciodigital syndrome 19 (OMIM:620107, 4/4)
- TCOF1: Treacher-Collins syndrome (ORPHA:861, frequent)
- TBC1D20: Micro syndrome (ORPHA:2510, very frequent)
- AP4E1: hereditary spastic paraplegia 51 (OMIM:613744)
- IFT52 (intraflagellar transport 52): short-rib thoracic dysplasia 16 with or without polydactyly (OMIM:617102, 1/1)
- FGFR1: Trigonocephaly 1 (OMIM:190440, 1/1); Non-syndromic metopic craniosynostosis (ORPHA:3366, frequent)
- RAB3GAP2: Micro syndrome (ORPHA:2510, very frequent)
- RPL15: Diamond-Blackfan anemia (ORPHA:124, very rare)
- HEATR3: Diamond-Blackfan anemia (ORPHA:124, very rare)
- CTBP1: Wolf-Hirschhorn syndrome (ORPHA:280, very frequent); Wolf-Hirschhorn syndrome (OMIM:194190, frequent)
- FGFRL1: Wolf-Hirschhorn syndrome (OMIM:194190, frequent)
- EFNB1 (ephrin B1): Craniofrontonasal dysplasia (ORPHA:1520, very frequent); craniofrontonasal syndrome (OMIM:304110, 1/5)
- HSPG2: Dyssegmental dysplasia, Silverman-Handmaker type (ORPHA:1865, occasional); 1p36 deletion syndrome (ORPHA:1606, very frequent); Silverman-Handmaker type dyssegmental dysplasia (OMIM:224410, 1/2)
- LMNA: Dilated cardiomyopathy-hypergonadotropic hypogonadism syndrome (ORPHA:2229, very frequent)
- RAI1: Smith-Magenis syndrome (ORPHA:819, very frequent); Smith-Magenis syndrome (OMIM:182290, 23/26)
- MECP2: intellectual developmental disorder, X-linked, syndromic, Lubs type (OMIM:300260, 1/7)
- ASXL1: Bohring-Opitz syndrome (ORPHA:97297, occasional); Bohring-Opitz syndrome (OMIM:605039, 2/6)
- MED12: blepharophimosis - intellectual disability syndrome, MKB type (OMIM:300895, 5/5)
- DOT1L: Nil-Deshwar neurodevelopmental syndrome (OMIM:621265, 3/9)
- PRKAR1A: Acrodysostosis (ORPHA:950, very frequent)
- MEGF8: MEGF8-related Carpenter syndrome (OMIM:614976, 2/5)
- OFD1: Joubert syndrome 10 (OMIM:300804, 1/1); orofaciodigital syndrome I (OMIM:311200); Orofaciodigital syndrome type 1 (ORPHA:2750, very frequent)
- PIGG: Wolf-Hirschhorn syndrome (ORPHA:280, very frequent)
- PRKCZ: 1p36 deletion syndrome (ORPHA:1606, very frequent)
- DVL3: Autosomal dominant Robinow syndrome (ORPHA:3107, very frequent); autosomal dominant Robinow syndrome 3 (OMIM:616894, 4/4)
- CHD3: Snijders Blok-Campeau syndrome (OMIM:618205)
- CDH11: Elsahy-Waters syndrome (OMIM:211380, 1/1)
- KCNN3: Zimmermann-Laband syndrome 3 (OMIM:618658, 1/3)
- ACOX1: peroxisomal acyl-CoA oxidase deficiency (OMIM:264470)
- IFT57: orofaciodigital syndrome 18 (OMIM:617927)
- PUM1: neurodevelopmental disorder with motor abnormalities, seizures, and facial dysmorphism (OMIM:620719, 3/5)
- SRD5A3: Kahrizi syndrome (OMIM:612713, 3/3)
- GATA1: Diamond-Blackfan anemia (ORPHA:124, very rare)
- LARP7: microcephalic primordial dwarfism, Alazami type (OMIM:615071)
- TBCK: TBCK-related encephalopathy-severe hypotonia-craniofacial dysmorphism syndrome (ORPHA:488632, very rare); hypotonia, infantile, with psychomotor retardation and characteristic facies 3 (OMIM:616900, 1/15)
- COG1 (component of oligomeric golgi complex 1): COG1-congenital disorder of glycosylation (OMIM:611209, 1/2); COG1-CDG (ORPHA:263508, occasional)
- YARS1: neurologic, endocrine, and pancreatic disease, multisystem, infantile-onset 2 (OMIM:619418, 1/2)
- RFC2: Williams syndrome (ORPHA:904, very frequent)
- RAB34: orofaciodigital syndrome 20 (OMIM:620718, 1/4)
- PIK3R1: SHORT syndrome (ORPHA:3163, occasional); SHORT syndrome (OMIM:269880)
- LETM1: Wolf-Hirschhorn syndrome (ORPHA:280, very frequent); Wolf-Hirschhorn syndrome (OMIM:194190, frequent)
- GNE (glucosamine (UDP-N-acetyl)-2-epimerase/N-acetylmannosamine kinase): Sialuria (ORPHA:3166, very frequent); sialuria (OMIM:269921)
- KCNAB2: 1p36 deletion syndrome (ORPHA:1606, very frequent)
- DHX9: intellectual developmental disorder, autosomal dominant 75 (OMIM:620988, 1/1)
- NUDT2 (nudix hydrolase 2): intellectual developmental disorder with or without peripheral neuropathy (OMIM:619844, 1/1)
- FANCL: Fanconi anemia complementation group L (OMIM:614083, occasional)
- WLS: Zaki syndrome (OMIM:619648, 6/8)
- ZSCAN10: otofacial neurodevelopmental syndrome (OMIM:620910, 2/7)
- RYR1: Benign Samaritan congenital myopathy (ORPHA:324581, occasional)
- STAG2: Mullegama-Klein-Martinez syndrome (OMIM:301022)
- ADA2: Diamond-Blackfan anemia (ORPHA:124, very rare)
- FREM1 (FRAS1 related extracellular matrix 1): Non-syndromic metopic craniosynostosis (ORPHA:3366, frequent); trigonocephaly 2 (OMIM:614485, 1/2)
- AMER1: Osteopathia striata-cranial sclerosis syndrome (ORPHA:2780, frequent); osteopathia striata with cranial sclerosis (OMIM:300373)
- RPS20 (ribosomal protein S20): Diamond-Blackfan anemia (ORPHA:124, very rare)
- VPS37D: Williams syndrome (ORPHA:904, very frequent)
- ZMYM2: neurodevelopmental-craniofacial syndrome with variable renal and cardiac abnormalities (OMIM:619522, 1/19)
- MMP23B: 1p36 deletion syndrome (ORPHA:1606, very frequent)
- BCAS3: Hengel-Maroofian-Schols syndrome (OMIM:619641, 3/15)
- AHI1: Joubert syndrome 3 (OMIM:608629)
- ERF: Chitayat syndrome (OMIM:617180, 2/6)
- MARK2: autosomal dominant intellectual developmental disorder 76 (OMIM:621285, 3/13)
- RPS17: Diamond-Blackfan anemia (ORPHA:124, very rare)
- WASHC5: 3C syndrome (ORPHA:7, very frequent)
- ZEB2: Mowat-Wilson syndrome (OMIM:235730); Mowat-Wilson syndrome due to a ZEB2 point mutation (ORPHA:261552, frequent); Mowat-Wilson syndrome due to monosomy 2q22 (ORPHA:261537, frequent)
- PTH1R: metaphyseal chondrodysplasia, Jansen type (OMIM:156400, 5/6)
- TAF4: intellectual developmental disorder, autosomal dominant 73 (OMIM:620450, 1/1)
- TRIM37: mulibrey nanism (OMIM:253250); Mulibrey nanism (ORPHA:2576, frequent)
- CCDC22: 3C syndrome (ORPHA:7, very frequent)
- GTF2IRD1: Williams syndrome (ORPHA:904, very frequent)

Phenotype: Wide nasal bridge
Increased breadth of the nasal bridge (and with it, the nasal root).
Identifier: HP:0000431
Synonyms: Broad nasal bridge; Broad nasal root; Broadened nasal bridge; Increased breadth of bridge of nose; Increased breadth of nasal bridge; Increased width of bridge of nose
Parent terms: is a Abnormal nasal bridge morphology
